# CAMK2A (calcium/calmodulin dependent protein kinase II alpha)

Organism: Homo sapiens
Source: KEA3, The Kinase Library library
Content: substrates predicted from peptide-array kinase motifs

Predicted substrates (731):
SAXO6, PPP1R15A, RC3H2, DHX34, DOCK1, ALDH1A3, NBEAL2, RBBP8, DNAJB2, PRRC2C, SHC3, RAB3GAP1, CACNB2, RUNX2, PLCB3, LMO7, FOXO4, GSK3A, SCML4, KIDINS220, RIF1, SYDE1, SAMD4A, BRD7, RBM6,
CHAF1A, RREB1, BPTF, ZBTB11, TNS1, MIIP, CCDC80, ZDHHC14, PPP1R13L, REPS1, LSM1, SIRAL2, USP6NL, KCNK5, CHD2, ANKRD34A, HNRNPA0, SP100, SYTL4, HSPB1, CCNF, WNK1, RAP1GAP, LIMD1, SPP2,
ZGPAT, MIS18BP1, ASAP2, TASOR, TCEA1, ARPP21, SMC5, FTSJ3, FNIP1, TLN1, MVB12A, CAMK2D, IL1RAP, LMNA, HMGXB4, ZNF267, YAP1, GSX2, MAD1L1, TMEM131, CAMSAP1, SART1, KIF1C, RRAD, PCGF6,
TTC3, FAF2, PRKAR1B, TRAF6, ZFC3H1, PLD1, ANKRD27, PLEKHG4, CUX1, SH2D3A, SGO2, MYO18A, BRAF, INTS1, RNF168, MYO5A, PTPRN2, PPP1R9B, FBXO41, PRKAR1A, SVIL, CCNT1, GPR137C, OTUD4, RBM28,
ABTB3, ARHGEF5, SYTL5, MICAL3, PGM1, MFAP1, RALBP1, FOXO3, GRIP1, SETD1B, FRMD4B, DLGAP1, AKAP12, SASH1, NSD3, USP36, XRCC6, RPL27A, LRFN1, CKM, BCLAF1, SAP30L, CHRM3, OPRM1, DIDO1,
GIGYF1, LATS2, UBN1, KIAA1549L, BLM, PPFIBP1, DRD3, ZSCAN29, GAS2L1, ING5, RTN2, SYN1, SASH3, SUFU, UBE4B, UHRF1, PFKFB3, JCAD, STIMATE-MUSTN1, HID1, ATF7-NPFF, ANLN, AHNAK, PIEZO2, TARDBP,
FGFR4, RET, CD163L1, AGAP2, ERBIN, GAK, ANK1, ABLIM3, DHX16, DENND1C, SAMD9, AKAP8, SMCHD1, SPIRE2, TRERF1, STX1B, LEMD2, MSN, AUTS2, ARHGAP23, SACK1G, NEK4, NAV1, RABGEF1, CDR2,
ATP6V0A2, MYBBP1A, DSP, TVP23B, TRPM7, GRIN2A, ZDHHC5, ARHGEF2, USP11, TBC1D7, HTT, MAP1B, DDX46, ITSN1, CBARP, CIC, POLR1F, INPP5E, NCBP1, UBR5, MLXIP, EHBP1L1, MTFR1, KHDC4, PARD3B,
TRAK2, EPS8L1, CCSAP, MATR3, GPSM1, PNISR, PI4KA, R3HDM1, FIP1L1, BRCA1, CDCA7L, CECR2, CRBN, CDK11B, WDTC1, DEK, CHD6, SLC39A6, RASAL2, DNAJC1, TTC14, PALLD, CDYL, ANKRD11, NFATC3,
SIPA1L3, NCAPH, RSF1, SLF2, STIMATE, PPIP5K2, KIAA1614, BCLAF3, SNX33, SLC9A3, PROB1, DISP2, RIC8A, CLK4, TVP23C, CPSF1, TOP2B, VANGL1, CDK11A, CCDC9, FKBP15, ELFN2, NFIX, LARP7, PEX1,
PEA15, ZC3H12A, ARHGEF6, MRPS18B, SPATA31G1, BIVM-ERCC5, MCOLN2, MKNK1, ARVCF, TNFAIP1, FAM53C, DLG5, GJD2, CTAGE9, CTNND2, FLII, ARHGEF35, PRKAG3, PAWR, RNF169, ETFA, WWTR1, ARHGAP39, TBC1D25, NFATC4,
LMOD1, CD74, SCRIB, MCF2L, ATP2B1, NOTCH1, PACS1, EIF3A, SUPT6H, VPS13D, PELP1, BOD1L1, CP, PBDC1, PRRC2B, HSPA9, CCDC6, MTMR4, KMT2C, TMEM132D, JPH3, NAB1, PRPF38B, LSR, NUCLEOLIN,
CDC42EP1, UBE2L6, SEC16A, RBM17, TJP3, UTP18, RICTOR, GRIN2B, LRRC4C, HUWE1, ZNF704, FGD1, SRCAP, NCOR1, HOMER3, MCM3, EPB41L1, ERRFI1, ASH1L, BBS10, KCNQ1, KCNH2, CYBA, SCLT1, PLCL1,
HMGN3, TCF12, KNSTRN, PEX5L, SETD1A, ALDH7A1, ARHGAP11A, SRSF10, DYNC1I1, ORAI1, PRICKLE2, AFDN, EXO1, KXD1, CDC25C, WBP11, HIVEP2, IRX2, ARHGEF17, PTPN12, NELFA, UGP2, ZNF594, KIAA1671, FXR2,
BIN2, SH2B2, PRPSAP2, NUDC, CEP78, APBA2, AKAP17A, RALGAPA1, PIGR, FOXO1, RSBN1, DDX10, TESK2, TRAPPC8, CPSF7, HSD17B11, RECQL4, PARP8, STX1A, GPBP1, LYL1, AMPD2, MYBL1, MAP2, EPS8L3,
THSD1, FAM135A, ZC3H3, PHF3, ENAH, SRSF6, TP63, RILP, UBE2E3, ZMYM4, ELF4, ADCY6, UNC13B, NAV2, SLC9A7, CGNL1, PLCH2, DOK1, KDM2B, ARHGAP21, VEZT, EME1, PCNX1, MACF1, ZC3H18,
CBX1, TNFRSF11A, DENND2C, MLXIPL, CRY1, SOWAHA, MED14, HNF4A, GOLGA5, CGB5, LONP1, GSK3B, KAT6A, ZNF318, BEGAIN, ZBTB20, DOCK7, SHANK3, IFT140, LATS1, APBA1, WARS1, CDKN1A, ZNF202, PAXBP1,
REXO1, NCK1, NSUN2, RASSF6, SMARCC1, ARHGEF18, EXPH5, KANK3, RETREG3, USP42, ZBED4, LRRC41, AFAP1, CCDC88A, DFFA, SNTA1, CLK3, GCFC2, MIDEAS, PFKL, CHD3, EVL, CSPP1, PHF8, MPHOSPH8,
ATF7, PHKA2, TDRD3, STYXL2, DENND5B, AARSD1, OBSCN, DOT1L, GIT2, PLA2G4A, MAP3K1, RMI1, CEP112, PBXIP1, SLC43A1, ARHGAP26, NOSIP, RAI14, ARAP3, NKD2, NSUN5, USP34, SUPT20H, SPTBN4, THOC5,
ATAD2B, EPC1, KMT2D, ZBTB21, MBD1, CNOT12, THUMPD1, FILIP1, GIGYF2, LDLR, ARHGEF12, THRAP3, RABEP1, SSR3, WNK3, REPS2, PTPN7, RNF8, CHD8, DNAJC17, ARHGEF11, DDIT4, MPRIP, CHD4, LEO1,
TBC1D5, CTF1, ZRSR2, IRF2BP2, ESYT1, MCM8, ARHGAP22, HRC, PITPNM3, PBRM1, FRS2, PPIG, NAV3, FGD6, SHTN1, EEF1G, MAGEA1, ZNF831, RMDN3, PPM1J, STRIP2, HECW2, HECTD1, EHBP1, PEX19,
IRAG1, CEP72, MYO1E, LRATD2, CNOT3, PDE1B, CAMK2A, CD2AP, MORF4L2, BLTP1, CHORDC1, LSP1, MARCHF7, RPAP2, ATF7IP, TMEM120B, SLC39A7, IFT54, LYST, HDAC4, SPEN, BCORL1, NSMF, CCDC85C, CTR9,
STAT3, NCOA7, APOBR, CWF19L2, SBNO1, YLPM1, BAP1, CTDP1, AP3B1, SH3PXD2B, RAPH1, EIF4ENIF1, KCTD3, FANCM, SFPQ, ARHGEF7, MAP3K4, IRS1, TBC1D4, TCF20, MYCT1, REV3L, RAB11FIP2, UBE2O, SPRED2,
CEP170, PPP2R3A, ZC3H13, FBP1, RCOR3, RIMS1, GIT1, DCAF8, POLR3C, RPL22L1, ORC2, RASD2, MAP3K8, JADE3, INO80, SPIRE1, MAST4, NSD2, SYNE2, MYCBP2, TBC1D30, WASHC2A, NUMB, LRRC7, SKIC2,
SCAF11, NR2C1, PACS2, TJP2, CD276, EPS8L2, PLEKHA5, PALM2AKAP2, HERC4, RNF20, GRIP2, NCOA6, ZC3H12C, RAF1, PROX1, USP20, DENND4A, KHDRBS1, MXRA5, ATG4D, GYS1, SGK3, PLEC, ZNF687, ATP1A1,
ANO6, TMEM200A, PHLPP2, LASP1, CGB8, MBP, CLSPN, PPP1R3E, CWC22, NELFE, TMEM230, CMYA5, ERCC5, CFAP410, TOP3A, CEP170B, SLC66A2, CGB3, SNRK, TUT7, EIF4B, SPECC1, TNRC6B, HIVEP3, HNRNPA1,
MTMR7, ARHGEF26, DIXDC1, GPATCH8, LIMCH1, ITGB4, PRP4K, HNRNPA1L2, VCPIP1, EIF5B, PLK4, BCL7A, NKD1, ANKS1A, PAG1, TCOF1, TOP2A, ATG2B, KDM1B, WASHC2C, CMTM4, RALA, IRX5, MAST2, CEP295,
NES, SIPA1L1, CEP250, SIPA1, LPP, HNRNPA3, HIVEP1, FBH1, SPEG, APC, ARHGAP29, MKI67, KRCC1, ILKAP, SAP30, RBM34, SSTR1, MAP3K3, MED1, PCIF1, CLK1, CACNA1H, CCDC69, BAHD1, MINDY4,
IRF3, LAD1, RBM12B, RPRD2, UBN2, SPR, RCOR1, DST, PARD3, ZFYVE9, BMP2K, SHANK1, MVD, DVL2, WDR33, WDR37, IRS4, DLC1, PHF2, BUD13, PROSER2, ZNF592, PSMG1, ALOX5, TTN,
SMTNL2, JPT1, NEDD4, RTN4, GPBP1L1, CENPU
